Organism: Homo sapiens
Source: Harmonizome dataset Roadmap Epigenomics Histone Modification Site Profiles
Set type: histone modification site profile
Association: gene-histone modification site profile associations by modification of histone near gene in cell or tissue
Measurement: histone DNA-binding by ChIP-seq

Genes (78):
SNORD124 SNORA10 HSP90AB4P MIR186 GNG3 DDAH2 SNORD33 GDI1 SNORD22 SNORD42A REC8 TMED10P1 JMJD8 SNORD97 LOC100129518 SCARNA5 PTPRA MIR1287 TMEM214 MIR4315-2 MIR3186 SNORD4B ZNF117 MIR3117 BCORL1
MIR3130-2 ZNF137P MIR4315-1 SNORD34 SDHD CLEC4A LOC100130705 SNORA58 CFAP119 AGER FAM174C SNORD88B EIF4A1 MIR3616 ITPRIP LXN MIR1182 HOXA4 MIR3606 MIR328 DPRXP4 SF3B4 SNORD83A SNORD31 CYCSP52
TIMM8B MIR4648 GHRLOS LOC100506548 LOC440300 SNORD30 SNORD138 LOC728024 RPS15A EPB41L1 CYP1B1-AS1 LINC00311 MIR4653 BLID SNORD35A MIR107 PHF3 SNORA64 SNORD121A MRPL24 CROCCP2 LOC100303749 MIR4685 MIR21 MIR10B
SNORD117 GNB3 EXOSC6

Gene set: H3K36me3_Bone Marrow Derived Mesenchymal Stem Cell Cultured Cells
